GO term: morphogenesis of an epithelial sheet
Species: Mus musculus
Database: Gene Ontology annotations
Description: The process in which the anatomical structures of an epithelial sheet are generated and organized. An epithelial sheet is a flat surface consisting of closely packed epithelial cells.
Identifier: GO:0002011
Parent terms: is a morphogenesis of an epithelium
Child terms with annotated genes: pericardium morphogenesis (9); neural plate elongation (4); closure of optic fissure (2); epiboly (33)
Aspect: biological process
Evidence codes: IBA biological aspect of ancestor; IEA electronic annotation; IGI genetic interaction; IMP mutant phenotype; ISO sequence orthology

Genes annotated directly (13):
- Arhgap12 (Rho GTPase activating protein 12): involved in, ISO
- Chuk (conserved helix-loop-helix ubiquitous kinase): acts upstream of or within, IMP PMID:14960276
- Dag1 (dystroglycan 1): acts upstream of or within, IMP PMID:11798066
- Hoxb2 (homeobox B2): acts upstream of or within, IGI with Hoxb4 PMID:11518511
- Hoxb4 (homeobox B4): acts upstream of or within, IGI with Hoxb2 PMID:11518511
- Jag1 (jagged 1): acts upstream of or within, IMP PMID:11861489
- Lama1 (laminin, alpha 1): acts upstream of or within, IMP PMID:11798066; IMP PMID:15668394
- Lin7c (lin-7 homolog C, crumbs cell polarity complex component): involved in, IEA; ISO
- Map3k1 (mitogen-activated protein kinase kinase kinase 1): acts upstream of or within, IMP PMID:25224220
- Notch1 (notch 1): involved in, IEA
- Notch2 (notch 2): acts upstream of or within, IMP PMID:11861489 | involved in, IEA
- Pals1 (protein associated with LIN7 1, MAGUK family member): involved in, IBA; IEA; ISO
- Srf (serum response factor): acts upstream of or within, IMP PMID:20047077

Further genes annotated to more specific terms (47):
- Dvl1 (dishevelled segment polarity protein 1)
- Scnn1b (sodium channel, nonvoltage-gated 1 beta)
- Tor1a (torsin family 1, member A (torsin A))
- Lrp6 (low density lipoprotein receptor-related protein 6)
- Ceacam1 (CEA cell adhesion molecule 1)
- Itgb5 (integrin beta 5)
- Sos1 (SOS Ras/Rac guanine nucleotide exchange factor 1)
- Ajuba (ajuba LIM protein)
- Arhgap35 (Rho GTPase activating protein 35)
- Itgav (integrin alpha V)
- Vangl2 (VANGL planar cell polarity 2)
- Mmp12 (matrix metallopeptidase 12)
- Megf8 (multiple EGF-like-domains 8)
- Pdcd10 (programmed cell death 10)
- Flrt3 (fibronectin leucine rich transmembrane protein 3)
- Itga5 (integrin alpha 5 (fibronectin receptor alpha))
- Ddr1 (discoidin domain receptor family, member 1)
- Msx2 (msh homeobox 2)
- Scnn1g (sodium channel, nonvoltage-gated 1 gamma)
- Bmp5 (bone morphogenetic protein 5)
- Arhgap24 (Rho GTPase activating protein 24)
- Rhoa (ras homolog family member A)
- Mrtfa (myocardin related transcription factor A)
- Zfp568 (zinc finger protein 568)
- Phactr4 (phosphatase and actin regulator 4)
- Tmeff2 (transmembrane protein with EGF-like and two follistatin-like domains 2)
- Wnt5a (WNT family member 5A)
- Pdpn (podoplanin)
- Carmil2 (capping protein regulator and myosin 1 linker 2)
- Acvrl1 (activin A receptor, type II-like 1)
- Adam17 (a disintegrin and metallopeptidase domain 17)
- Cd44 (CD44 antigen)
- Flna (filamin, alpha)
- Tbx20 (T-box 20)
- Lrg1 (leucine-rich alpha-2-glycoprotein 1)
- Dll4 (delta like canonical Notch ligand 4)
- Cd151 (CD151 antigen)
- Plet1 (placenta expressed transcript 1)
- Bmp7 (bone morphogenetic protein 7)
- Pard3 (par-3 family cell polarity regulator)
- Rhoc (ras homolog family member C)
- Snai2 (snail family zinc finger 2)
- Col5a1 (collagen, type V, alpha 1)
- Dvl2 (dishevelled segment polarity protein 2)
- Hbegf (heparin-binding EGF-like growth factor)
- Sox11 (SRY (sex determining region Y)-box 11)
- Wnt7a (WNT family member 7A)
